Kinase: GRK4 (G protein-coupled receptor kinase 4)
Organism: Homo sapiens
Source: KEA3, prePPI library
Content: binding partners predicted by PrePPI

Interacting proteins (463):
AAK1, ABL1, ABL2, ACVR1, ADA, ADCK2, ADRB2, ADRB3, AKT1, AKT2, AKT3, ALK, AMHR2, ANGPT1, ANK1, AP2A1, AP2A2, AP3B2, APP, ARF6, ARRB1, ARRB2, ATP1B1, ATXN1, AURKA,
AURKB, AURKC, BDKRB2, BMPR1B, BMPR2, BMX, BRAF, BRSK1, BRSK2, BTK, BUB1B, CACNA1A, CAMK1, CAMK1D, CAMK2A, CAMK2D, CAMK2G, CAMKK1, CAMKK2, CASK, CASP3, CAV1, CBL, CCNA1, CCNB1,
CCND1, CCND2, CCND3, CCNE1, CCNF, CCNG2, CCNT1, CCNYL1, CD2AP, CDC42BPA, CDC42BPB, CDC42BPG, CDK1, CDK10, CDK11A, CDK11B, CDK13, CDK2, CDK4, CDK5, CDK5R1, CDK5R2, CDK6, CDK9, CDKL2,
CDKL3, CHEK1, CHUK, CILK1, CLK4, CLTC, COPB1, CORO1C, CSNK1A1, CSNK1A1L, CSNK1D, CSNK1E, CSNK1G1, CSNK1G2, CSNK1G3, CSNK2A1, CSNK2A3, CTNNB1, CUBN, CUL3, DAPK1, DAPK2, DAPK3, DAXX, DCLK1,
DCLK2, DDR2, DDX3X, DHX9, DIPK1B, DMPK, DNM1, DNM2, DRD2, DRD3, DVL1, DYRK1A, DYRK1B, DYRK2, DYRK3, EGFR, ELAVL1, EP300, EPHA3, EPHA5, EPHB6, ERBB3, ERBB4, ERN2, EZR,
FEM1C, FGFR1, FGFR2, FLNA, FOXO1, FSHR, FUT8, FYN, GAK, GH1, GHR, GIPR, GIT1, GIT2, GLRA1, GNA11, GNA14, GNAI2, GNAI3, GNAO1, GNAQ, GNAT3, GNAZ, GNB1, GNB4,
GPSM1, GRB10, GRB2, GRIA1, GRK1, GRK2, GRK3, GRK4, GRK5, GRK6, GRK7, GSK3A, GSK3B, GTF2H2, GUCY2F, HCK, HDAC1, HDAC2, HDAC6, HGS, HIP1R, HIPK2, HIPK3, HIPK4, HSP90AA1,
HSP90AB1, HSPA4, HSPA5, HSPA8, HTR2B, IGF1R, IKBKB, IKBKE, IKBKG, ILK, INPPL1, INSR, IRAK1, IRAK3, ITGB3, ITK, JAK2, KALRN, KLK14, KSR1, LATS1, LATS2, LDLRAP1, LIMK1, LIMK2,
LRP1, LYN, MADD, MAK, MAP2K1, MAP2K2, MAP2K3, MAP2K6, MAP2K7, MAP3K1, MAP3K10, MAP3K12, MAP3K13, MAP3K14, MAP3K19, MAP3K2, MAP3K20, MAP3K3, MAP3K4, MAP3K5, MAP3K7, MAP3K8, MAP4K1, MAP4K2, MAP4K3,
MAP4K4, MAP4K5, MAPK1, MAPK10, MAPK11, MAPK12, MAPK15, MAPK3, MAPK4, MAPK6, MAPK8, MAPKAPK5, MARK1, MARK2, MARK3, MARK4, MAST1, MAST2, MAST3, MAST4, MATK, MDM2, MELK, MERTK, MGRN1,
MIB1, MINK1, MKNK1, MKNK2, MOK, MSR1, MUSK, MYH10, MYH7, MYH9, MYLK, MYLK3, NEDD4, NEDD4L, NEK10, NEK11, NEK2, NEK4, NEK5, NEK6, NEK7, NEK8, NEK9, NFKBIA, NFKBID,
NIM1K, NLK, NOTCH1, NPR1, NRBP2, NRK, NUAK1, OBSCN, OSBPL1A, OXSR1, PAFAH1B1, PAK1, PAK2, PAK3, PAK4, PCSK9, PDE4C, PDE4D, PDE6G, PDE6H, PDGFRB, PDLIM7, PDPK1, PDPK2P, PEAK1,
PHACTR3, PHKG1, PHKG2, PHLDA3, PI4KB, PICALM, PIK3R1, PIK3R4, PIM1, PKN1, PKN2, PKN3, PLD2, PLK1, PLK3, PLK4, PLS3, PNCK, PNPLA7, POPDC1, PPARG, PPP2CA, PRKAA1, PRKAA2, PRKACA,
PRKACB, PRKACG, PRKAR1B, PRKAR2A, PRKAR2B, PRKCA, PRKCB, PRKCD, PRKCE, PRKCG, PRKCH, PRKCI, PRKCQ, PRKCZ, PRKD1, PRKD3, PRKG1, PRKG2, PRP4K, PSKH1, PSKH2, PSMD10, PTK2, PTK2B, PTK6,
PTPN11, PTPRF, PXK, RAB5A, RAC1, RAF1, RASGRP4, RET, RGS1, RGS11, RGS12, RGS13, RGS16, RGS17, RGS18, RGS2, RGS3, RGS4, RGS5, RGS6, RGS7, RGS8, RGS9, RHOA, RIC8B,
RIOK3, RIPK1, RIPK3, ROCK1, RPGRIP1L, RPH3AL, RPS6KA1, RPS6KA2, RPS6KA3, RPS6KA4, RPS6KB1, RPS6KB2, SCAP, SCARF1, SCRIB, SCYL3, SGK1, SGK2, SGK3, SIRT1, SMAD3, SMURF1, SNCA, SNRK, SOCS1,
SOCS3, SPEG, SPTBN1, SPTBN4, SQSTM1, SRC, SRMS, SRPK1, SRPK2, STAT1, STK11, STK17A, STK24, STK25, STK3, STK31, STK32A, STK32C, STK33, STK36, STK38L, STK4, STK40, STRADB, SYNJ1,
TAOK1, TAOK2, TAOK3, TESK1, TGFBR1, TLK2, TMOD2, TNIK, TNNI3K, TP53, TRIB1, TRIB3, TRIM28, TRIO, TSC2, TSSK1B, TSSK2, TSSK4, TSSK6, TYK2, ULK1, ULK2, ULK3, USP20, VAV1,
VAV3, VRK3, VTN, WDR12, WNK2, WNT3A, YES1, YWHAB, YWHAE, YWHAH, YWHAQ, YWHAZ, ZFYVE9
